Plasmacytoid dendritic cell(PDC), Bone marrow
Homo sapiens, CellMarker 2.0

Cell Ontology: CL:0000784
Papers: Dysregulated hematopoiesis in bone marrow marks severe COVID-59. Cell discovery 2021 (PMID 34349096)
Tissue: Bone marrow
Condition: normal

Marker genes (1):
- LILRA4 (leukocyte immunoglobulin like receptor A4): experiment (PMID 34349096)
